Ilc (id:262)
Homo sapiens, Enrichr library HuBMAP ASCT plus B augmented w RNAseq Coexpression

Set type: marker genes of a cell type
Resource: https://hubmapconsortium.github.io/ccf-asct-reporter/

Genes (104):
- ACAP1 (ArfGAP with coiled-coil, ankyrin repeat and PH domains 1)
- ALOX5AP (arachidonate 5-lipoxygenase activating protein)
- AOAH (acyloxyacyl hydrolase)
- ARHGAP25 (Rho GTPase activating protein 25)
- ARHGAP30 (Rho GTPase activating protein 30)
- ARHGAP9 (Rho GTPase activating protein 9)
- BIN2 (bridging integrator 2)
- C11orf21 (chromosome 11 open reading frame 21)
- C16orf54 (chromosome 16 open reading frame 54)
- CCL5 (C-C motif chemokine ligand 5)
- CCR2 (C-C motif chemokine receptor 2)
- CCR5 (C-C motif chemokine receptor 5)
- CD2 (CD2 molecule)
- CD244 (CD244 molecule)
- CD247 (CD247 molecule)
- CD300A (CD300a molecule)
- CD37 (CD37 molecule)
- CD3D (CD3 delta subunit of T-cell receptor complex)
- CD3E (CD3 epsilon subunit of T-cell receptor complex)
- CD40LG (CD40 ligand)
- CD48 (CD48 molecule)
- CD5 (CD5 molecule)
- CD52 (CD52 molecule)
- CD53 (CD53 molecule)
- CD6 (CD6 molecule)
- CD96 (CD96 molecule)
- CEACAM21 (CEA cell adhesion molecule 21)
- CST7 (cystatin F)
- CTSW (cathepsin W)
- CXCR3 (C-X-C motif chemokine receptor 3)
- CYTH4 (cytohesin 4)
- CYTIP (cytohesin 1 interacting protein)
- DOK2 (docking protein 2)
- DPEP2 (dipeptidase 2)
- EVI2B (ecotropic viral integration site 2B)
- FGR (FGR proto-oncogene, Src family tyrosine kinase)
- GBP5 (guanylate binding protein 5)
- GIMAP1 (GTPase, IMAP family member 1)
- GIMAP5 (GTPase, IMAP family member 5)
- GIMAP7 (GTPase, IMAP family member 7)
- GMFG (glia maturation factor gamma)
- GNLY (granulysin)
- GPR65 (G protein-coupled receptor 65)
- GRAP2 (GRB2 related adaptor protein 2)
- GZMA (granzyme A)
- GZMB (granzyme B)
- GZMH (granzyme H)
- GZMK (granzyme K)
- HCST (hematopoietic cell signal transducer)
- ICOS (inducible T cell costimulator)
- IL16 (interleukin 16)
- IL18RAP (interleukin 18 receptor accessory protein)
- IL2RG (interleukin 2 receptor subunit gamma)
- IL7R (interleukin 7 receptor)
- ITGAL (integrin subunit alpha L)
- ITGB2 (integrin subunit beta 2)
- JAML (junction adhesion molecule like)
- KLRB1 (killer cell lectin like receptor B1)
- KRT86 (keratin 86)
- LCP2 (lymphocyte cytosolic protein 2)
- LSP1 (lymphocyte specific protein 1)
- LST1 (leukocyte specific transcript 1)
- LTB (lymphotoxin beta)
- MYO1F (myosin IF)
- MYO1G (myosin IG)
- NCF4 (neutrophil cytosolic factor 4)
- NCR3 (natural cytotoxicity triggering receptor 3)
- NKG7 (natural killer cell granule protein 7)
- P2RY10 (P2Y receptor family member 10)
- PARVG (parvin gamma)
- PRF1 (perforin 1)
- PSTPIP1 (proline-serine-threonine phosphatase interacting protein 1)
- PTPRC (protein tyrosine phosphatase receptor type C)
- PTPRCAP (protein tyrosine phosphatase receptor type C associated protein)
- PYHIN1 (pyrin and HIN domain family member 1)
- RASAL3 (RAS protein activator like 3)
- S100A4 (S100 calcium binding protein A4)
- S1PR4 (sphingosine-1-phosphate receptor 4)
- SASH3 (SAM and SH3 domain containing 3)
- SELL (selectin L)
- SELPLG (selectin P ligand)
- SH2D1A (SH2 domain containing 1A)
- SIRPG (signal regulatory protein gamma)
- SLA (Src like adaptor)
- SLAMF1 (signaling lymphocytic activation molecule family member 1)
- SLAMF6 (SLAM family member 6)
- SNX20 (sorting nexin 20)
- TAGAP (T cell activation RhoGTPase activating protein)
- TBC1D10C (TBC1 domain family member 10C)
- TBX21 (T-box transcription factor 21)
- TIPE2 (TNF alpha induced protein 8 like 2)
- TMIGD2 (transmembrane and immunoglobulin domain containing 2)
- TNFSF8 (TNF superfamily member 8)
- TRAC (T cell receptor alpha constant)
- TRAF3IP3 (TRAF3 interacting protein 3)
- TRAT1 (T cell receptor associated transmembrane adaptor 1)
- TRBC1 (T cell receptor beta constant 1)
- TRBV7-2 (T cell receptor beta variable 7-2)
- TRDC (T cell receptor delta constant)
- TRGC2 (T cell receptor gamma constant 2)
- TRGV10 (T cell receptor gamma variable 10 (non-functional))
- UBASH3A (ubiquitin associated and SH3 domain containing A)
- VNN2 (vanin 2)
- ZAP70 (zeta chain of T cell receptor associated protein kinase 70)
